GRIK5 (Homo sapiens): relations recorded in MSigDB transcription factor motif sets

GRIK5 has its expression controlled by MIF; MYOD1; NKX2-1; RFX1; TCF3.